Organism: Rattus norvegicus
Source: miEAA, miRWalk GO mature

microRNAs (7):
rno-miR-98-5p, rno-miR-15b-5p, rno-miR-16-5p, rno-miR-290, rno-miR-543-5p, rno-miR-26b-5p, rno-miR-1-3p

microRNA set: GO0031965 nuclear membrane
